PRDM9 (PR/SET domain 9) (part 2 of 4)
Homo sapiens, GTRD 20.06

Method: at least one ChIP-seq meta-cluster of the factor in the promoter, -1000 to +100 bp from the transcription start site

Bound genes, continued:
RRAGA, SPEN, SLC22A14, TK2, AC004825.2, STT3B, ACAP1, ENSG00000228225, SRSF9, EPS8L2, MIB2, NAAA, AC008443.3, CFP, PPIA, LRIG3, TMEM131, TRPA1, POTEF, ENSG00000243828, LINC00667, ENSG00000229106, MSC, SLC2A1-DT, B3GALT1,
TMEM209, ZNF622, PAQR9-AS1, VPS51, ACTR6, ENSG00000248127, AP001007.2, OR10K2, CENPF, ENSG00000273106, FOXJ1, ENSG00000268080, MANF, MFSD2B, NREP, SUSD4, HAS1, RAD21L1, SPIN2B, UHMK1, SERTAD2, DCAKD, CHRNA4, NFS1, RRAGD,
AC067750.1, LOC105373346, SEH1L, PARP1, HPN, CCND3, ANKRD29, CADPS2, KYNU, PICART1, ENSG00000259971, MTERF4, ENSG00000272933, ENSG00000244619, ZBBX, AC099786.1, FRMD3, FOXA1, ENSG00000235186, SP9, AC114803.1, PRXL2B, DGCR6L, COPS7B, SPATA7,
MREG, FAM169BP, BARHL2, TEX54, TPPP, AC023825.2, ERO1B, OR51B4, EPCIP-AS1, HDAC8, NARS1, ENSG00000144455, NBPF15, CDH8, AC011518.1, IL18, ANO7, LINC01140, AC008878.3, PFN1, ENSG00000228312, PTPN21, AC007563.2, MIR155HG, SNX25P1,
HOXC5, CDC27, ENSG00000258504, SLC35E2B, PSPH, TTLL3, ADAMTS10, ENSG00000237980, ENSG00000272502, ENSG00000170919, ENSG00000249738, ENSG00000259943, TAS1R1, ENSG00000258048, NR1I3, CA8, DGCR2, VGLL3, HILPDA, ACVRL1, ENSG00000225521, ARPIN, LINC01322, MIR199A1, LOC100133252,
AC004817.1, PPM1H, SYN1, AC138207.4, GRB14, BPIFB1, FURIN, LINC00327, HSPA6, CD99P1, HTR7P1, POLM, TSPAN1, TLE5, INO80E, NOP16, AL359258.2, AC092435.1, MED25, PDIA5, ENSG00000225386, FAM78B, ADAM5, S100A15A, GDE1,
U2AF2, ZC3HAV1, ENSG00000236963, ATP5MC2, FRMD5, JRK, ENSG00000248503, VCAN, ENSG00000162840, SATB2, ENSG00000224063, OPRPN, ENSG00000237854, ZC3H7A, ENSG00000220256, DCP1A, GORASP2, UIMC1, KRT6A, MIR34AHG, ENSG00000267648, MEGF6, CNOT12, MIR1913, ITPK1-AS1,
TM4SF1, EHMT2, FUS, AL590822.1, MPPE1, IGFBP7, IGF2BP3, MGME1, FBXL2, PRDM1, TMEM150A, AL590867.1, H4C16, STIM1-AS1, AC011933.4, PDAP1, TEAD3, TRIML2, ENTPD2, APOBR, ENSG00000273432, AC053503.5, SCN9A, HES6, RECQL5,
CYMP, MUC6, SCAI, C20orf173, TYRO3, PAX6, TEX14, ENSG00000274884, LMNB2, AVPR2, ENSG00000256343, USP9X, ENSG00000231503, MT-TP, DRD2, MTLN, E2F2, KATNAL2, AP001266.2, GFRA2, FNDC3B, DYRK3, CCDC7, RAB5B, CRIM1,
PEMT, AL450992.1, MLLT1, ENSG00000226054, TLDC2, GRAMD4, INKA2-AS1, CCDC200, MED16, CLMB, ENSG00000276690, LINC02541, MYO7B, ZNF570, ENSG00000242073, MROH7, RGS9, APLP1, MFF, ENSG00000217805, B3GALT5-AS1, ARL8A, ENSG00000246596, OR5AC4P, SPCS2,
SHANK1, NBPF25P, DEK, AL020996.1, FMNL1, RNF167, DHX36, METAP1, PTPRD-AS1, ENSG00000256925, PUS10, SLAMF6, RN7SK, CECR3, CYP1D1P, ENSG00000280177, GRIA4, GATA3-AS1, COL5A3, AUTS2, ENSG00000234419, AC019257.2, LRRC3B, CEP57L1, MFN2,
MAP3K8, TMPO, GPR176-DT, SLC12A5-AS1, ENSG00000229167, CEACAM20, ENSG00000253111, RBM47-AS1, FLRT2, KCNA5, CD81, HMBOX1, DNAJC10, TTC24, PSMB9, MIR760, ENSG00000249572, CD300LG, ENSG00000256108, SEMA4D, MEG3, OTX1, EPRS1, SMAGP, ATP1B1,
AC130456.1, BCYRN1, NHERF2, BIN2, LIMCH1, ST6GALNAC4, AC105206.1, NRCAM, AK3, RHBDF1, ISLR2, CDK5R1, TRPC2, ABCC1, HACL2, ENSG00000273049, SERPINE1, AL135905.1, ENSG00000226886, ATG9B, ARSI, NELFB, LIPE, SEMA7A, MIR576,
MT2A, SRPX2, OTOP1, RPL22P16, COL18A1, CCDC47, RPS6KL1, AC002310.4, FGF1, CPLANE2, KCNK2, MSH5, AK2, MBOAT1, ENSG00000271784, ADAMTSL4, MIR4291, ENSG00000232046, RHOC, ARL15, MYOZ1, ZNF621, ACY1, ENSG00000230564, CASKIN2,
AC138932.5, PGA3, AURKB, SH2D7, SMARCAD1-DT, MAPK8IP1, RBMS3, CDR2, AC002558.3, ENSG00000254929, RIPPLY2, PARP2, CNTNAP2, RSRP1, SOX13, NDE1, ENSG00000228265, CD300LD, FAM117A, OVOS2P, HLA-DMA, NPDC1, CLTA, ZSWIM6, AUH,
TPST1, ENSG00000239253, SON, MNAT1, MARVELD3, ADHFE1, PLPP4, ENSG00000237517, LOC105375635, NFATC4, HEATR5A, IL17B, IL23A, SASS6, ENSG00000271810, NGFR-AS1, SNRNP70, SLC37A4, H2AZ1, AGPAT3, AGRN, ENSG00000283663, MAPK8, PI16, FABP5P3,
BRD10, ENSG00000271498, NGFR, CCNO-DT, RHOD, AC083801.2, WDR91, CMTM5, GNPDA1, AC009955.2, ARHGAP23, ENSG00000259215, BBS7, ENSG00000243993, ENSG00000249056, NPEPPS, RAI1, RPL34P22, IQGAP1, RPL17P6, LCK, ZFX, GNG4, PLEKHO1, RDX,
MT-RNR1, ADCK1, SSC4D, SERPINA1, RPL21P76, TRIP4, SHOX2, PLAAT3, ZC3H12C, LINC01016, FBXL7, LARP1, RGS6, CCDC85C, NCR2, TMEM184B, PRKD3, SPACDR, SLC25A23, ECHDC2, IRF2BPL, CYP2U1-AS1, CAVIN2, ANKRD33BP1, LINC00347,
NR1D1, TINAGL1, FRRS1, AL157709.1, ENSG00000250770, P2RY11, RPH3A, ELAVL1, EN1, ADORA3, RPP21, UBP1, SULT1A2, ABTB3, UBL4A, IL21R, RNU6-288P, TSN, ENSG00000227799, PALM3, SEZ6L2, SIL1, ENSG00000237747, PLCD4, LAPTM4A,
TNFRSF25, MT1F, COPA, ENSG00000279353, TPRG1LP1, ENSG00000253760, PROS1, PNRC1, ENSG00000272562, ENSG00000203435, SUMO1, AK5, LINGO1, B2M, SLC9A8, NFKBIZ, OLFM1, SH3GL3, ENSG00000237021, DENND4B, RAB11FIP2, AC105429.1, MPZL2, ENSG00000255992, ASNS,
PTK2, LINC00869, ABCA17P, ZNF687, ZNF646, MCM3AP-AS1, LINC02522, ENSG00000266101, APPL1, ENSG00000175170, ZNF565, ENSG00000235035, CDH6, FHDC1, NELL1, RPL3P4, GDF5, ENSG00000254027, MRPL10, COL20A1, DHX58, ENSG00000280394, DIRC3, LOC124902888, GLB1L2,
CENPH, EIF4EBP1, PWWP2A, LAMC3, ENSG00000253923, WDFY3, ABCD1, TNFSF12, TRIM8, SNX4, ENSG00000271361, ATL2, MIR4505, ENSG00000279711, CABP5, SCAMP5, AL133387.1, WWC2, CNST, TRPM6, NELFA, LOC102724135, TCEA3, ENSG00000262879, ZNFX1,
SLC25A28, IMP3, NRP2, COXFA4L2, CDK9, TMEM134, NENF, AF130359.1, MIR486-1, NMT1, SP8, CDC14A, MORF4L1, ORMDL3, KRT17P3, NFIA-AS1, BLTP3B-DT, ALG5, SH3RF1, ERAP1, EVI5L, GUCA2A, AL392046.1, NUP98, GPHA2,
GRN, XTBD1, RAB23, HHIP-AS1, AC013437.1, KDM7A, ENSG00000256632, ETV6, LAMA5, RSPRY1, RTP5, GCHFR, KPNA2, TCF3, INO80D, SPESP1, S100A2, GALNT13-AS1, ENSG00000282527, GPER1, IGLJ7, ANKRD11-AS2, SMARCD1, COPS8P3, MMP28,
LY6G6D, TNNI1, RNF217, NOSIP, MAST2, TNRC6B, MADD-AS1, CAMSAP1, PGM2, ZMYM5, ENSG00000214843, EPS15, ENSG00000258290, SCUBE2, PARD6B, ANKRD17-DT, PCID2, ENSG00000237042, AC103591.3, HHATL-AS1, TRAPPC5, ZCCHC4, NBN, AL132857.1, TMUB1,
ENSG00000283155, ECPAS, AL049780.2, KCNC1, DOT1L, MEIS1-AS2, SOX7, BNC2-AS1, HPS6, STX5, AL023653.1, LTF, ATR, TARBP1, ENSG00000282968, ENSG00000230910, UACA, CD63, NT5DC3, PRG3, FCRLB, AL355297.2, EPS8, ADAM8, HOOK2,
AL450468.1, MAB21L4, CDKN1B, RNU1-96P, TATDN2P1, AHI1-DT, SHROOM3, KPNB1-DT, RNVU1-2, KLK13, ENSG00000244313, ANPEP, RHEBL1, KCNH1, LINC02753, AMPD1, EFEMP2, SASH3, SMDT1, MIR448, RNU7-105P, RNF43, UNC13A, ACTR8, ITGA2B,
RNU6-1304P, TMEM132D-AS1, HNRNPH1, RPS14P7, CHRM3, GFRA1, DOCK4, SHANK2, UXT-AS1, CELSR1, ENSG00000253330, AC009686.1, PJA2, PTPRO, DOK5, GACAT3, CABP2, MRPS31P5, GSC2, ENSG00000245552, LRFN2, GPBP1, LARGE1, APBA1, AC005920.1,
TMEM250, ARHGAP35, GEMIN6, MKNK2, WRN, CCNJL, CALD1, ACOT11, CCDC187, FOXD2-AS1, REL-DT, ENSG00000270681, IGLVI-68, FGF5, ITGB1BP1, SLC38A2, ENSG00000228481, AL645924.1, CDC42BPG, ATP1A1-AS1, AC027449.1, C5orf47, ENSG00000229539, ENSG00000280893, SOCS4,
TUSC1, TMEM30A-DT, ENSG00000278586, JDP2, POLDIP3, SLC38A12, TRIM52, ENSG00000256721, ENTR1, ANK2, ENSG00000273796, ZNF674, AC008011.2, KHSRP, PYROXD1, ENSG00000251015, BRME1, SLC36A1, RPL8P3, AC007099.2, C11orf65, LHFPL3-AS1, KMT5B, NOXA1, HLA-DMB,
AC118553.1, ENSG00000269737, OTUB2, PHAX, AC124067.1, SIT1, HOXB5, HAP1, CGRRF1, YIF1B, SYDE2, DYSF, UBAC1, LOC101928782, CPSF1, ENSG00000233797, NCSTN, CLK4, SGCA, HMGN1P16, S100A5, GALNT11, AL080276.2, PPP1R1A, PDCL2,
AC132938.1, LOC107985433, AP003419.2, SSR4P1, MCM3AP, XPOTP1, SEMA4C, PLBD2, LOC105374041, LRRC41, FOXB2, EFNA3, AP005357.1, GGTLC2, PROCA1, SLX9, COPB2-DT, ANKRD36B, RN7SKP248, PTGES2, AL359182.1, COMP, CELA3A, SPATA1, GAS6-DT,
AC044839.3, LINC01694, KMT5A, TOX4, ENSG00000258611, ENSG00000257808, ENSG00000257649, AC079447.1, UPP2, COMMD6, TUFT1, HPSE, DENND6B, AL096814.1, LINC03146, ERC2, ENSG00000259132, C1QTNF2, MTOR, NPIPB7, AC114489.1, ATP6V1B1, MRPL50, CRACD, RGMB-AS1,
LINC-PINT, MYL6B-AS1, IFITM1, IDH1, ENSG00000227014, ENSG00000279877, FLYWCH1-AS1, IGHD6-19, AC105389.1, AGPAT1, SVBP, AJUBA, GTPBP4, RPS15AP3, AC104564.2, CCDC3, CCDC146, ENSG00000272259, KLLN, KLF13, ENSG00000124224, GPR108, ENSG00000238164, ENSG00000269961, IL6R,
PTENP1-AS, AL137026.1, ANKRD28, MYH14, METTL24, INTS11, HS3ST5, CD6, ENSG00000246877, NIBAN1, NDUFB9, SLC43A3, ENSG00000226440, RALYL, CDH3, ARMCX5, CSH2, ORAI2, RNF157-AS1, DGCR5-1, LINC01508, ARHGEF2-AS2, HTR1A, HCG27, ZBTB45,
MYNN, ENSG00000278451, LPCAT4, HLCS, ENSG00000227742, BEAN1, LSM11, ENSG00000270313, VPS53, RPSAP7, SLC35D4, NUDT19P6, HTR1B, ENPP1, ENSG00000237722, INPP5F, MIR4530, RWDD4, AC106789.1, ABHD17C, ABHD16A, TCEAL4, AJ009632.2, PBLD, AL078581.3,
LYG2, AL157813.1, ASCL1, RNASEH2C, ENSG00000259347, NMU, ENSG00000279569, YTHDF3, ENSG00000225904, ENSG00000213150, NCAPD2, DPYSL5, EEIG1, MTREX, HNRNPL, OR7M1P, ENSG00000237848, AL022323.5, AC099524.1, EFHD1, TRIM21, LAT2, CUL3, ENSG00000235044, RAB3IL1,
LAPTM5, SOCS7, CLCN3, KLHL42, GGT1, SRI, PLS3, AC087623.1, NFRKB, PHF10, SNRPD3, HGFAC, WNT10A, RNU6-1150P, AC012467.1, BLOC1S6, SYT5, CDCA4, AL512488.1, PTPRR, PPP1R35, OVOL1, MTAP, ENSG00000258960, ENSG00000004866,
CLCN5, KLRK1, AL138767.1, STX5-DT, TBX1, LINC02366, PTPRB, AC079336.4, GRK4, CRTC1, ZNRF2, MIR2115, SRPK2, MYO1G, ENSG00000257252, ADPRHL1, LOC105377155, CD109, LITAF, RGS19, MIR5091, ENSG00000220204, NTSR1, ENSG00000279908, PRKCB,
MIR759, PIMREG, NRG2, RNU6-22P, SNX32, LOC392787, H4C3, GRID1, CCNYL2, PTPN5, PCAT7, ZNF536, PIK3CD-AS2, AC068724.1, AC103702.1, FAM234A, PANK2, GDF1, SLC41A2, CDKN2AIP, RNU6-608P, RAPSN, ISM1, MIR6068, ENSG00000241767,
ZNF484, MIR4692, AC002456.1, GK, HRC, POLH, ST8SIA1, SPATA8-AS1, MT-TV, WDR11-DT, VASH2, OXER1, ENSG00000260411, BCAS4, RN7SKP134, ENSG00000266989, TMCO1, PICALM, CXCL5, TYMSP2, ENSG00000248121, GID8, MIR6859-1, LMO1, COL6A2,
MATN1, ASB2, AL354811.1, KRTDAP, GFI1, LINC02525, PADI1, ZNF232, KLF8, AC005332.1, TMEM266, ENSG00000226981, ORC1, NEURL1, ENSG00000226441, ENSG00000228393, PALS2, RAB27A, LOC105372988, ENSG00000180071, PRC1-AS1, GPR162, RAB11B-AS1, TENM3, AC110285.5,
THOP1, ROBO3, ENSG00000223734, B4GALT6, TMEM25, ABT1, CDH22, THOC5, TAC4, RNU6-821P, SEC1P, AC083843.2, ACKR5, STK11, CEBPB-AS1, ENSG00000279214, CYP51A1-AS1, TAOK3, TLCD4-RWDD3, EPB41L1, ENSG00000279503, TPBGL, LINC02249, SDC2, DGKQ,
ENSG00000258881, LINC01739, CARD14, KLK3, ZNF24, CDK12, AFAP1L2, WDR64, GPR6, AC104151.1, AL158211.3, SRP54, HERPUD1, ENSG00000234322, C1orf53, ILF3, ENSG00000233183, CCT5, ANO1, C21orf58, ENSG00000229582, AC068768.1, MACROD1, RN7SL580P, FOSL1,
TVP23B, EPHA1, ERBIN, AC020558.2, AF213884.3, ERMAP, DEDD, ENSG00000186369, FAM174A-DT, ANKRD40, PLAAT2, FAM117B, SMIM19, RPL34P1, BCL7A, TJP3, TMEM53, TSPAN4, DFFA, AL592071.1, AP001453.1, UGT1A9, RNF19B, H2BC26, KLHL3,
SLFN12L, ENSG00000233792, VSNL1, AC127024.6, DAP-DT, MIR1244-3, KRT16, CIT, ENSG00000263453, AC008708.1, CNEP1R1, PLCH1, DNAJB6, EMID1, UBA7, NELL2, INTS6L-AS1, CYCS, C4orf51, AL591845.1, HIPK1-AS1, TBKBP1, EFNA4, ENSG00000234336, BTBD19,
CLSTN3, KRTAP19-5, LIF-AS1, DDHD1, BRD3, PSMD13, CLDN7, TUBAP10, RPS6P21, ATG4C, XRCC6, ACTR2, RLIG1, MME, ENSG00000270419, KIF3C, STIM1, MYHAS, MYL12-AS1, TET3, RPS6KA3, ENSG00000280367, DAAM2, EXT2, MMP24,
AK1, GRM4, ARID3B, ATG12, CD180, ARMC5, PPP4C, MIR885, CHIT1, MYCL, AOPEP, RNU6-1189P, OSER1-DT, EFCAB7, MPO, CRISPLD1, DGKE, TEX26-AS2, ZNF827, SRSF12, BEND3P2, USB1, ENSG00000228482, AC009163.6, CCDC184,
HHAT, CA12, ITGA5, TBC1D9, WDTC1, MROH1, ENSG00000218586, LTBP1, SRSF7, LGALS1, CREM, BZW1-AS1, CPEB2, ITGA1, FGF18, AL159972.1, GREB1L, ENSG00000249808, GASK1A, SLC38A1, AC124319.1, IGSF9, CHLSN, PRDM6, PLD5,
APBB2, AC144831.1, EXOC5, GRSF1, ADAM19, LOC102723324, FAM162A, NMRK2, RABL6, CLDN9, MSANTD3, SUSD6, PDGFD, MARVELD1, HMGN5, FRG1, ZKSCAN8, LINC02355, ZNF644, COL1A1, MFAP5, BCDIN3D, ENSG00000259635, CDKL5, NUP50-DT,
AC007384.1, GGA3, GIGYF1, BRD7, LHX2, LINC03025, PURA, VRK3, POMZP3, ENSG00000235013, ENSG00000267518, SPART, PPP1R3E, PRSS33, MIR4513, CATSPERE, SLC30A3, ENSG00000228589, FSTL3, H1-2, ITSN1, AP1G1, LAMB4, ABCC10, ENSG00000258186,
TMEM38B, PCDH15, AC011753.2, AC079834.2, DPY19L3-DT, ENSG00000215478, MKRN2, GUK1, EYA2, MECOM, DTX3L, ENSG00000220378, SUGT1P4-STRA6LP-CCDC180, LMF1, PFN2, TBX10, TMEM168, CASC3, SLC25A43, ETS1, CA10, ENSG00000251537, HOXB-AS1, ENSG00000176700, JPH4,
IL17A, SLC25A37, ENSG00000261485, ENSG00000112541, BX322557.1, ENSG00000225511, ADCY6-DT, ZCCHC12, NEK8, SPIN2A, RCOR3, TCF7L1, WNK4, NEK1, ANKK1, TC2N, NXNL2, YY1, SLC22A17, LOC100419928, TXNRD2, RPL32P3, CROCC, TAFAZZIN, ENSG00000259280,
TMEM177, OR51F5P, SPTB, NTMT1, FYRD1, RPL13AP22, EFCAB13, FGF11, TCP1P3, RGMA, LOXL3, GVQW3, ARMCX1, FAM185A, TGFBR2, MRPL38, RIPOR1, SORBS3, POLR2LP1, ENSG00000214869, STIM2-AS1, SLC35A3, SYNC, ENSG00000278999, HERPUD2-AS1,
CARD11, ZNF282, SUDS3, ENSG00000277553, C2, TTLL6, SORCS3, AL356481.3, KIAA1549, DSTN, AP000347.2, CYP4F22, SLC6A15, ISCA1, PSMA1, EML4, COX5A, ENSG00000245112, CIC, KCNK1, IGFBP5, CCT3, SPAAR, LOC101928053, EPB41L3,
GCSH, C3orf80, ENSG00000250644, ENSG00000279165, RBCK1, ENSG00000270090, AC079352.1, R3HDM2-DT, AK8, OGA, FRS3, TFDP2, PRKN, ZNF569, C1QL1, CTCFL, AGPS, STX16-NPEPL1, CACNG4, LINC03002, ENSG00000279781, SNX33, UBAP1L, SPNS1, ASPH,
RNU12, TMEM39B, ANKDD1A, ADAR, VWA3A, ACP6, ACSS3, ENSG00000231468, RNU2-19P, DDI2, ENSG00000258846, MAP7, PALM2, ENSG00000230866, TXNDC5, SPEG, FGF9, FBXO21, PRORSD1P, AC004637.1, VPS37B, PPP4R3B, AC012557.1, ENSG00000223475, IKBKE,
MAD2L1, ENSG00000228043, ENSG00000228791, PPT2-EGFL8, LOC127814295, GSTA9P, AC073263.2, RN7SKP276, ENSG00000219993, TIPE3, MARCHF6, NFKBIA, EP300, CPT1C, NEUROG2, ANKRD20A8P, MEF2A, ENSG00000228816, UHRF2, ANKRD18B, SPATA46, RNA5SP175, DOCK2, ATP6V1G3, ENSG00000271727,
SLITRK5, CDK10, AP4M1, AL356289.1, ASPDH, TPGS1, Z99572.1, TNFRSF1B, SPAG1, ENSG00000213558, ENSG00000279077, BEST3, TOGARAM1, AC007552.2, NR2F6, CA15P1, SNHG11, EBI3, COL8A1, ELAVL2, BMP4, PCGF5, ENSG00000214772, SMARCE1, OVOL2,
ENSG00000227702, ENSG00000178596, HOXA10, AC127002.2, CDHR4, SUOX, AOAH, JPH1, ENSG00000219928, ENSG00000280406, AC005256.1, FAM193A, ENSG00000263788, UBE2E1, LOC101927608, TMBIM4, GMFB, IRF2BP2, LOC124900558, STX16, ZFAND3, RNF183, RASGRP1, SEMA3F, OTOP2,
TMEM201, RAP1GDS1, KCTD19, ABR, ENSG00000234062, AL162385.2, GSTP1, MYBPC1, AC010735.2, TCIRG1, SLC39A12-AS1, ENSG00000233318, SNX3, PLAC8, CFAP99, COMMD4, ALPL, MIR4449, ESCO2, DHRS4L2, GNA15, NMS, CGB7, OTOG, ENSG00000242640,
LOC101927847, SAXO3, ATP7B, ENSG00000227036, SIRT1, CSAG4, RPS7P3, CHRNA7, AP002433.1, NR2F2-AS1, ZNF529, CENPS-CORT, LOC101928009, PLOD3, KIAA1217, ATP1A1, LAMTOR5, STXBP5L, COL8A2, WDR86, C6orf15, CD151, TMEM120B, RFX6, AC112484.1,
MYL12B, ZRANB2-DT, PRAME-AS, ATP2C1, PPHLN1, AC010973.2, SLC17A7, CORO6, BRF1, DNAJC1, PAK2, MAPKAPK3, RNU6-1203P, MYO10, ENSG00000270811, WDR76, NR4A1, AC005828.5, GPR137C, PHLDB2, PLEKHA8P1, MTHFS, CHD7, SLC41A3, ENSG00000267002,
DGKD, CDC42SE1, CST1, ENDOV, HDAC1, RABGAP1, RNF103-CHMP3, FBLN2, RAX2, POLD4, TSLIG3C, MMP25, TRIM43B, C1orf54, ENSG00000115239, KAT2B, RPAP1, RBM20, CFAP74, CD48, RELL1, CPEB1-AS1, SUCO, LAMTOR2, MAP3K12,
TBCB, AC005342.1, C17orf114, ENSG00000239763, ENSG00000233098, AP001269.4, MMP10, MIR6745, DDX39BP2, TCF7L2, PAK1, ELOVL7, GCA, ENSG00000259522, AL513211.1, PAQR5, SLC17A9, AC105345.1, AL157932.1, GTF2IRD1P1, TFG, MIR3936HG, SPMAP2, PRKAG1, NOP53,
ALDOA, ENSG00000145391, SARM1, ENSG00000221562, ENSG00000235333, SAMD5, ENSG00000224365, PTGS2, MIR3660, LAMTOR4, AL137802.2, NSG2, ENSG00000237849, ENSG00000260664, AC098934.4, DNAJC17, FGF10, NBPF12, LRP6, KCNJ9, INTS4P1, DAB2, USP7, ENSG00000224027, SNORD3H,
TUBD1, LOC105374971, AC011939.2, HEBP1, PRDX3, ENSG00000225398, ENSG00000231536, GYS1, WTIP, NSL1, LOC101927702, POLR2J4, ATP11B, LINC01574, PACSIN1, AMIGO2, CRYBB2P1, GTF2A1L, TRIM24, AP000879.2, MIR3680-2, MAP3K1, GALNT15, ZNF451, MZT2B,
GLA, GRIN2C, RBPMS, ENSG00000245904, H3-3A, GOLGA2, FGD5, MTCYBP14, FNTB, WNT7B, NEO1, PARK7, ENSG00000237438, ENSG00000228285, AC021549.1, ENSG00000232273, SNAP91, DDX3X, ENSG00000240535, SCARNA2, ENSG00000259171, SFR1, AC139887.1, STEEP1, ENTREP3,
IRF9, NORAD, AP002770.1, NMNAT1, ENSG00000230777, SAMD13, PPP3CC, FBXO48, ENSG00000253395, AC124944.1, PRKCA, TOMM20L, LOC100422188, RAP2A, RNA5S17, TREX1, LINC01484, MPC1, MSI2-AS1, SVIL, IRX3, MAP6D1, CSTL1, JUND, CA4,
RNU7-160P, ENSG00000231084, KRT18P36, C1orf56, ATP6V0E2, KCNK10, USP38-DT, MRNIP, BIRC5, ENSG00000254265, ENSG00000236717, RPL8, SYNM, TMEM184A, LSG1, ENSG00000232409, SHLD2, TOB2, PTPN14, MIR194-1, RTN4, OCIAD1, ENSG00000226964, HDGFL2, TRIM9,
MIR211, ENSG00000264545, RAB39A, PLEKHN1, NAA60, ZNF277, AC099681.3, ENSG00000215388, PIAS2, GFUS, PTHLH, UBE2E2-DT, SLC27A3, ANKEF1, FCHSD1, H2AZ2, CSNK1D, STUM, PAPLN, TNFRSF8, ENSG00000279255, ENSG00000250325, TMEM145, UNC45A, PRC1,
PIM1, CLPP, FAM13B, EXOG, MTCL1, DIS3L, CHN2, LINC00863, SMURF2, PRSS12, CX3CR1, ANKRD33B, SV2A, ENSG00000236156, CHI3L1, LINC00303, OSGIN1, ASCL2, PDE4DIPP6, SPRY3, BRINP3, AL049874.3, LOC101928196, SECISBP2L, MIR4525,
ALOX15, ENSG00000157306, AL121672.3, CBX4, HPCAL1, AANAT, TIMM9, PARP14, PARP3, ENSG00000254854, FADS6, PCNX2, GTF3C2-AS2, ENSG00000278909, STAR, PBX3, ERBB2, OSCP1, SELENOOLP, LRRFIP2, PAIP2B, MT-TF, ATAD2B, SNAI2, ZFHX4,
ENSG00000281501, AL590666.1, ADAD2-AS1, CCDC87, PRSS36, RPLP2, CERS6, SLCO3A1, CAV2, CERK, ORC4, NPLOC4, HELZ2, RNF144B, KEAP1, ENSG00000260657, ATPAF2, GOSR1, AP000697.1, ENSG00000278966, ADCY5, GOLGA6A, AMMECR1L, PCMT1, ITGB1-DT,
PDE3B, JADE1, FLJ12825, ARHGAP29, VEGFA, MIR4799, MSI2, USP3-AS1, MAPK1, BLNK, ENSG00000239881, ENSG00000169093, CEACAM16-AS1, GNA13, PSMD9, BRD9, MRPL58, PDE6B, UBALD2, LOC102723566, DRAM2, NME3, ENSG00000215096, LINC01531, AC096677.2,
TFAP2A, ZNF668, ARFIP1, CIMIP6, AC022695.3, GCNA, ENSG00000254483, PFKFB4, ENSG00000255921, GDF15, AC034195.1, ENSG00000235586, PRPS2, KCNG3, SMG1P3, LDB1, FAM110A, RAB9B, CEACAM3, MED22, PIGH, FAM222A, MYC, WDR41, ANK3,
RALGDS, ENSG00000225808, BANF1, ENSG00000225264, LOC124900217, MFHAS1, UCP3, ENSG00000280304, ENSG00000244301, ATP13A3, IFT88, TAL1, MAZ, PRKCQ-AS1, GMEB1, MITD1, HDIP1, EEPD1, ENSG00000224535, RPRD2, ENSG00000239281, REEP1, ENSG00000273961, NCOA1, VAC14-AS1,
TNS1, FAM177B, PTCHD1, NOTCH4, SAMD4B, ENSG00000271099, AC105219.2, SPECC1L-ADORA2A, ZNRF1, PSMF1, SPATA31A1, EIF3KP3, DAPK1, LXN, PPIE, TMEM94, CNDP2, NQO2, AC107294.1, ANO2, ENSG00000270435, ELOVL1, MAP2K4, YBX3, AL049796.1,
KRABD2, EPX, FLYWCH1, PRUNE1, MIR4772, GRIN3B, FAM99B, MIR2113HG, ENSG00000130201, AP001062.2, LINC00602, FGFR4, TRAM1, TSPAN16, CRTAC1, AIG1, LRP3, SLCO2A1, ENSG00000282996, PIK3C2B, PRDX1, DAP, ENSG00000151327, PLEKHG2, PARP6,
AC002368.1, PKP2, HERC6, ENSG00000256514, ENSG00000245526, SLC22A6, FAM149A, PPP1R21, GRB10, ENSG00000260776, SFT2D2, AL356740.3, LYPLA1, SEPTIN7P1, SFTA2, LACC1, RNF166, RBM17, FOXO3, HERPUD2, ARNT2-AS3, RNF113A, TMEM62, VARS2, DAPK3,
EIF4G1, CHCHD7, VILL, HOXD8, KMT2E, ZBTB35, HDAC2, IFFO2, MARCHF3, FTO, AC078883.2, CTC1, ENSG00000237227, AC113615.1, RIC3, EDN1, ENSG00000272677, NIPAL1, WDR7, ENSG00000228522, RESP18, RNA5SP417, COL2A1, AC074135.2, BCKDHA,
NUDT4, APOBEC3C, NEU1, GGTLC4P, RPS29, PNKD, REC8, ZNF143, AP5M1, CHRM3-AS1, RGS3, KCTD16, PIP4K2C, ENSG00000255027, TFF3, NOP2, AC110769.2, DCDC2, ZBTB33, FOXD2, MIR8077, DGKG, MIR4634, RAB10, ENSG00000227240,
C10orf62, LOC101929756, SLC4A1APP2, AL049780.1, LINC00317, CABLES1, ENSG00000266441, TAAR9, KIF17, GCK, NUDT11, HINFP, HM13, PRKG1, SHKBP1, LRMDA, CMTR1, MIR4460, ELP1, MISFA, PEX11G, IL17D, FLNB, RNF145, ENSG00000229299,
ENSG00000224149, RHEB, TRIM2, CFAP73, MED24, AL161729.1, PIH1D2, ENSG00000182057, UQCC6, TMOD1, ADCY1, GMPS, SSU72P1, ENSG00000232912, DNMT3L, DMC1, LOC124900275, KCNMB4, SOBP, CD5L, RPL22P20, AC007250.1, HDGFL3, SINHCAF, EEFSEC,
SFXN2, GPSM1, AL928654.2, HOXA7, MSMP, URI1, PTMA, ENSG00000213549, TAPBP, PTP4A1, CREB3L2, AC245014.3, CNOT4, SCARNA18B, AL162311.3, WSCD1, MAPT-IT1, ENSG00000272282, STIM2, ENSG00000233272, HSPD1P12, TSPOAP1, RGS7, LUZP1, ADO,
AP000692.2, CRIP1, MYADM, ENSG00000267506, MUC5B, ENSG00000237557, PAXBP1, NDUFC2, BANP, GFRA3, AGTR1, ENSG00000279549, SRRM2, PANK1, KRT19, LINC02003, DGKB, AL080248.1, C3orf38, RRP1, ECI2-DT, KCMF1, ECHDC1, PNRC2, HOXC10,
MTMR9LP, DHRS11, REG3G, LIMA1, VTN, CACNB2, ZNF516, SSR4, LINC00336, SP6, TJP1, TASOR, CNGA3, SYT17, TUBB4A, SLC12A4, ENSG00000204071, PDLIM5, SOX9-AS1, LRRC7, STEAP2-AS1, CLCNKB, RHOT1, ENSG00000242156, NEK4,
ENSG00000063587, PALM, UNC5B-AS1, ACAT1, MCM8-AS1, DDHD2, RTN4RL1, PERP, BMPR1A, CYP27C1, ITGB3BP, PDCL3, ENSG00000241532, RIPK1, PGAP4, AP001107.2, MOXD1, ENSG00000236890, LOC124900193, TRIM16, RNF139-DT, GPR179, UBR3, HCG22, LINC01419,
AL031663.3, ENSG00000100101, AC126755.3, NBPF1, OR8G1, GPR84, RN7SKP116, FES, ZNF860, ENSG00000274922, C6orf62, ENSG00000251131, PACS2, RNU6-174P, SUPT3H, BMI1, SPATA13, ENO2, ENSG00000239486, GPR85, ARHGEF28, C1QL4, KCNH6, OTULINL, GCNT1,
ARPIN-AP3S2, ESRRB, AP001178.1, AC004771.3, DCTPP1, USP36, ENSG00000271264, ENSG00000242687, SAMD14, MIR648, RSPO4, ECE1, MLXIP, AL136298.1, DLG2, ENSG00000223298, ENSG00000283528, BDKRB2, CPT1A, CCN5, POPDC3, CT75, ENSG00000248245, MTA1, DOC2A,
ADCY8, NT5M, AC092171.2, ENSG00000158169, RNU6-103P, ENSG00000273658, ENSG00000204003, TTI2, ENSG00000233871, TXNDC16, SCRIB, ANTXRL, ENSG00000260584, ISL1, ENSG00000253379, MIR6829, SGPP1, RNU4ATAC9P, ETV2, MXRA7, AL583810.1, ENSG00000270344, USP48, RNU1-115P, ARHGDIA,
KDR, ENSG00000226668, CPOX, DUSP4, CNKSR3, NDRG1, PRDM12, RAP1GAP2, ATF3, MKNK1, ZNF385C, GPR88, AC004241.4, AAMP, FBXO4, BEND3, ZNF146, IBTK, CFAP46, HROB, SLC4A3, BFSP2, RPP38-DT, CEP164, TBC1D25,
TOMM20, CAPN14, MIR875, ATXN2L, CEP128, ITGAE, MINK1, ENSG00000256984, IQSEC3, PJA1, SFXN1, XKR8, TYMS, TMEM171, ENSG00000227432, ENSG00000237863, TOB1, ENSG00000156273, TGILR, MIR6077, ENSG00000225446, KIAA0513, LOC105376654, TANC1, WIZ,
PLOD2, ENSG00000229754, CPEB3, LIN7B, TMEM214, MEMO1P4, PLSCR4, AC018358.1, LINC01779, AL132640.3, MATR3, TMEM278, MAP4K3, KCNIP1, AC124067.2, ENSG00000276771, SLC4A8-AS1, RNA5SP119, LOC124904769, NRP1, RUFY4, CERS1, C5, ELAPOR1, SLC35G2,
GMNC, CKAP2, ENSG00000223612, MAN1A1, AP001599.1, CEP170B, MIR5087, KCTD6, ENSG00000272714, SPSB1, LOC124905092, AC142472.1, NEDD4L, ENSG00000227028, MZT2A, RAPH1, LRRC53, JTBP1, INKA2, PINX1, ARHGAP45, ALG1L2, SEMA6D, HSD17B13, ENSG00000277782,
MROCKI, FBXO7, MORC2, TM9SF1, KBTBD3, MICAL3, MCUB, MEGF11, FHOD1, PCYT1A, GFAP, ENSG00000269800, PILRB, ARHGAP26, PRICKLE1, ENSG00000253390, TOR1AIP1, ENSG00000255916, STAC3, LINC02523, METTL2B, ENSG00000241990, ENSG00000213483, HEXA, FBXO22,
PAX3, JTB-DT, KCNQ4, DLGAP3, FAM89A, PTRHD1, SERPINF1, ALDH3B2, ZZZ3, LOC105375344, LOC400748, PDE4A, PLOD1, UST, TRIOBP, L3MBTL3, P2RX6, AL589986.1, SLC25A25, DUOX1, LAMB1, LMBR1L, ENSG00000271266, ITPRID2, LINC01069,
LINC02762, LRRC32, ZMYND11, EEF1A2, GIN1, LMO7, LINC00165, CYP2J2, SPIN3, SENP8, FLT3LG, ADGRG6, LOC100130137, PROK1, MAMSTR, NRG4, EVX1, LDHB, MISP3, ENSG00000273515, NFKBIE, ENSG00000238290, AL031593.1, SLCO1A2, MIR1208,
DUSP6, FDFT1, BTNL9, NRXN1, NTF4, DDA1, SPATA8, NDRG4, AC139149.1, AC132872.1, CCNK, MBL1P, ARIH1, CENPQ, ENSG00000254140, NEGR1, ZNF473CR, LRRC27, KIAA1671, AL512770.1, HEXIM2, ENSG00000234509, AL353771.1, TTC6, MGAT3-AS1,
FASTKD1, ARK2N, AC007336.2, ENSG00000244265, CLEC18B, TBL1X, SIGLEC16, ENSG00000234001, SATB1, FOLH1, AC063926.1, RNU6-886P, GRK6, ST3GAL4, ZFAS1, VPS9D1-AS1, PTENP1, ENSG00000279504, ANGPTL7, GNAL, AL353689.2, TAGLN3, FAM229B, RNA5SP400, LINC02777,
EFNB3, LOC100419092, MIR449C, SLC27A6, MDGA2, ENSG00000267019, YAF2, ENSG00000239523, DRICH1, ENSG00000277311, AC018541.1, RNA5SP158, SLC16A12, SLBP, FAM227A, MIR431, ACVR1, PDE5A, ARID2, GLTPD2, EPB41L2, LAGE3, ENSG00000273596, CDC25B, ENSG00000203307,
USP25, TPM2, PTAFR, GPR63, AC009812.1, CTSB, PROM1, PRTN3, GLCCI1, LINC02138, LNPK, PIGZ, VIPR2, SKAP2, LINC01391, ZFTA, AL451067.1, ENSG00000227487, UXS1, ENSG00000225672, ENSG00000204529, AC080129.1, NDNF, CELF3, UBN1,
LZIC, STARD13-AS, LAMB2, ENSG00000231566, NINL, BCAT1, IPO4, PPA2, RPL7P29, SERPINC1, ACSL1, ARHGAP8, NR0B2, AKIRIN2, ATP2B2, TMEM97, SERPINE2, ARID1A, RPS17, RNU11, AC067969.2, MIR486-2, HOXC13-AS, BBS5, FMNL3,
SMOC2, SAE1, ENSG00000277142, KIRREL3-AS3, GET4, FBXO3, SEPTIN4, PRKAG2, MGST1, PAN3, ENSG00000277867, ENSG00000237931, UBE2D2, LANCL1, CTNS, FAM184A, AC079414.3, LNX1, BIRC2, TPRKB, ENSG00000258457, CCDC28B, DENND6A-DT, TPP2, AC004839.2,
FBLIM1, PSCA, LOC100419318, ENSG00000197943, RPL22P23, METRNL, DIP2A, PTPRK, HAGH, TSGA10, PPP2R3A, SEPTIN12, SLC18A3, HOXC6, VPS9D1, LCP1, DLEC1, GADL1, LINC00028, ENSG00000236190, TCL1B, FTCD, DAB1-AS1, AC109309.1, LOC105375553,
CNNM4, PTPN13, APOL2, RPS2P33, DDX18, IDUA, GPRIN2, SEPTIN5, PLEKHA5, ENSG00000272410, ELOC, CEP170, STMN3, PILRA, ENSG00000267532, FAIM2, MARK3, OSBPL7, TMEM191A, ENSG00000279063, ENSG00000258568, FAM241B, OTULIN, QTMAN, SLC6A11,
ANGPTL2, MYH7, CCDC83, DNAH12, FAM227B, GTF3C3, ARHGEF2, PLVAP, AC005392.3, TMEM229A, CLVS2, XPNPEP2, AC010335.1, ENSG00000272888, EVA1A, ENSG00000280326, PELATON, RNF114, FCGR2A, GALNT7-DT, MIR150, NTM, MPPED2, DDB2, DGAT1,
CLDN23, SMPD4, NOX5, RNVU1-3, MORN1, RNF44, IGHG1, API5, FALEC, LOC100418768, PMAIP1, RNY3, ENSG00000256742, PDE7B, AREG, FAT4, LOC105373314, ATP6V0A4, MAPK15, ZIC5, TPD52, PRRX1, SLC24A3, NOXO1, PGAP1,
PKIG, ELF3, SPIDR, PIP5K1A, PSEN2, TTC41P, NFAT5, ENSG00000236658, GLYATL1, NUP214, AC027601.3, ENKD1, PHOSPHO1, C9orf85, CARMIL2, SOCS2, TMOD3, SLC43A2, SCHIP1, MUC12-AS1, DMAP1, FNDC1-AS1, PFDN1, ENSG00000228323, COG1,
SCAND1, PSMA8, AC002091.1, ENSG00000278382, OSBPL1A, COMMD3-BMI1, RCC1, BTG4, TAFA3, EOLA2-DT, CHD5, GRM5-AS1, MCPH1-DT, TTC12, ENSG00000279387, Metazoa_SRP, ENSG00000233695, TTC21A, RHOBTB1, RN7SL809P, TDRD5, GALE, RASL10A, FOXO1, TUBB,
SAMTOR, ENSG00000259275, CHD4, CA9, ARB2A, PSMB7, PIGR, ADGRG1, USF2, AHRR, AL512598.1, KHK, ENSG00000281311, GALNT9, STAC, PSMG1, PLXDC1, RNU6-1286P, NADK, PPP1R11P2, RXRG, FGFR1, VXN, ENSG00000260275, ENSG00000258402,
SLC23A1, ABAT, AC017083.1, MIR933, F8, H2BC4, WDFY3-AS2, OR9A2, TNK1, SMG1P5, PROSER1, GABRB3, RNU6-89P, GRID2IP, TECPR1, ACSBG1, POLD3, PIERCE1, TRANK1, ISCA2, ARID4B, RN7SL183P, C1QTNF12, ENSG00000232722, SH3GLB1,
ERMP1, AC211476.2, STX12, AC092807.3, RAB11A, ATL1, ENSG00000276141, XPO6, AC090164.2, ZC3H6, SRP14P2, ARHGAP11B-DT, RNU7-161P, PCBP3, KDM8, SLC66A3, MAP2, TEX9, DNM2, TUBE1, CMTM3, RCN1, CCDC107, ITGA2, ENSG00000281721,
RIIAD1, SNORD23, ZC3H12A, ASB16, QPCT, AC098649.1, CDK5, ENSG00000244230, NAT9, MIR4690, ENSG00000270412, CATSPERG, ENSG00000226261, AL592430.1, RNU6-1301P, LOXL4, SNORA50C, AC093904.1, ENSG00000225205, BEX3, ENAH, EEIG2, APOC3, MIR3190, AC018410.2,
LPGAT1, RASSF8, AC009975.2, ENSG00000281613, AC106795.2, LINC01686, CXXC1, RNPEP, CLBA1, ENSG00000244627, ZNF623, MIR9-3HG, HNRNPU, ENSG00000234928, YWHAB, FBXL15, LRTM1, ENDOD1, ENSG00000221406, ESPN, DHRS7, EDARADD, LIN28B, RPS15P1, AL591721.1,
VGLL4, ZNF532, ENSG00000235663, SLC4A8, UBE3B, DPP6, NEURL4, ENSG00000273179, TM4SF19-AS1, NRIP3-DT, NGLY1, HHIPL2, ENSG00000234644, MIR4632, AHCTF1, KCNK4, WDR44, GGCX, HNRNPA1P49, PPP1R17, CABP7-DT, CNOT1, AIF1, FGGY, HOXA4
